SAV1 (Homo sapiens): relations recorded in curated interaction databases

SAV1 interacts with ABT1 (BioGRID) [PMID 33961781]; ABTB2 (BioGRID) [PMID 33961781]; ADCYAP1 (IntAct/BioGRID) [PMID 26186194, 28514442, 33961781]; AJUBA (BioGRID) [PMID 20303269]; AKAP12 (IntAct/BioGRID) [PMID 27173435]; ALG13 (IntAct/BioGRID) [PMID 24255178]; AMOT (IntAct/BioGRID) [PMID 24255178, 30266805]; APC (IntAct/BioGRID) [PMID 26496610]; APOH (IntAct) [PMID 22570112]; ATP5F1C (IntAct/BioGRID) [PMID 24255178]; B2M (IntAct) [PMID 28169297]; BAG1 (IntAct/BioGRID) [PMID 26186194, 28514442, 33961781]; C6orf141 (BioGRID) [PMID 33961781]; C9orf163 (BioGRID) [PMID 33961781]; CCDC138 (IntAct/BioGRID) [PMID 24255178]; CCDC174 (BioGRID) [PMID 33961781]; CDK3 (BioGRID) [PMID 36736316]; CEP131 (IntAct/BioGRID) [PMID 24255178]; CEP43 (IntAct/BioGRID) [PMID 26638075]; CEP72 (IntAct/BioGRID) [PMID 24255178]; CEP85 (IntAct/BioGRID) [PMID 24255178]; CFAP184 (BioGRID) [PMID 33961781]; CFTR (IntAct) [PMID 36012204]; CLEC11A (IntAct/BioGRID) [PMID 26186194, 28514442, 33961781]; CLEC16A (BioGRID) [PMID 36538041].
SAV1 interacts with CLU (IntAct) [PMID 22570112]; CNTROB (IntAct/BioGRID) [PMID 24255178]; CORO7 (BioGRID) [PMID 33162394]; COX5B (IntAct) [PMID 22570112]; CPEB4 (IntAct/BioGRID) [PMID 24255178]; CSNK1D (BioGRID) [PMID 33961781]; CSNK1E (IntAct/BioGRID) [PMID 23455922, 24255178]; CUL3 (IntAct/BioGRID) [PMID 21145461]; DGCR2 (BioGRID) [PMID 33961781]; DISC1 (IntAct) [PMID 31413325]; DLG5 (BioGRID) [PMID 33961781]; DYRK2 (IntAct/BioGRID) [PMID 27173435]; ECHS1 (IntAct) [PMID 22570112]; EGLN3 (IntAct/BioGRID) [PMID 26972000]; EIF4ENIF1 (IntAct/BioGRID) [PMID 24255178]; ELAVL1 (BioGRID) [PMID 19322201]; EMID1 (BioGRID) [PMID 33961781]; EP300 (BioGRID) [PMID 21988832]; FAM167A (BioGRID) [PMID 33961781]; FAM83H (BioGRID) [PMID 33961781]; FBXW5 (BioGRID) [PMID 33961781]; FOXRED2 (BioGRID) [PMID 33961781]; FUBP3 (IntAct/BioGRID) [PMID 24255178]; GLMN (IntAct/BioGRID) [PMID 24255178]; GRN (IntAct/BioGRID) [PMID 26186194, 28514442, 33961781].
SAV1 interacts with GSTO2 (IntAct) [PMID 22570112]; HAX1 (IntAct) [PMID 21567072, 22570112]; HDAC6 (IntAct/BioGRID) [PMID 24255178]; HELZ (IntAct/BioGRID) [PMID 24255178]; HERC2P9 (BioGRID) [PMID 33961781]; HSPB8 (BioGRID) [PMID 33961781]; IGF2BP2 (IntAct/BioGRID) [PMID 24255178]; IGHM (BioGRID) [PMID 33961781]; INAVA (BioGRID) [PMID 33961781]; IQCN (IntAct/BioGRID) [PMID 28514442, 33961781]; IRS4 (IntAct/BioGRID) [PMID 24255178]; KHDRBS1 (IntAct) [PMID 31413325]; KIAA0753 (IntAct/BioGRID) [PMID 24255178]; KIF14 (BioGRID) [PMID 31586073]; KIF2B (IntAct/BioGRID) [PMID 28514442, 33961781]; KIF3B (IntAct/BioGRID) [PMID 27173435]; KIF3C (IntAct/BioGRID) [PMID 27173435]; KIF7 (IntAct/BioGRID) [PMID 24255178]; KIFBP (IntAct/BioGRID) [PMID 24255178]; KIRREL1 (IntAct/BioGRID) [PMID 24255178]; KLHL22 (BioGRID) [PMID 33961781]; KLHL33 (BioGRID) [PMID 33961781]; LATS1 (BioGRID) [PMID 17379520, 30266805, 33162394]; LATS2 (IntAct/BioGRID) [PMID 24255178, 25670202, 25692647, 30266805, 34404733]; LOXL4 (BioGRID) [PMID 33961781].
SAV1 interacts with MAP7 (BioGRID) [PMID 33961781]; MAST3 (BioGRID) [PMID 36736316]; MAX (BIND) [PMID 12808131]; MERTK (BioGRID) [PMID 36736316]; MIA3 (IntAct/BioGRID) [PMID 24255178]; MLST8 (BioGRID) [PMID 33961781]; MOB1A (IntAct/BioGRID) [PMID 24255178, 37536630]; MOB1B (IntAct/BioGRID) [PMID 24255178]; MRPL4 (IntAct/BioGRID) [PMID 26186194, 28514442, 33961781]; MTMR7 (BioGRID) [PMID 27432908]; MYC (BIND) [PMID 12808131]; NAGS (BioGRID) [PMID 33961781]; NCAPH2 (BioGRID) [PMID 33961781]; NEDD4 (BioGRID) [PMID 25692647]; NEDD9 (IntAct) [PMID 22570112]; NF2 (BioGRID) [PMID 33162394]; NPAS1 (BioGRID) [PMID 33961781]; NUDCD1 (IntAct) [PMID 29021621]; NXF2 (IntAct/BioGRID) [PMID 28514442, 33961781]; NXF2B (IntAct/BioGRID) [PMID 28514442, 33961781]; NYNRIN (IntAct/BioGRID) [PMID 24255178]; OFD1 (IntAct/BioGRID) [PMID 24255178]; P4HA2 (IntAct/BioGRID) [PMID 28514442]; PAEP (BioGRID) [PMID 33961781]; PATJ (IntAct/BioGRID) [PMID 24255178].
SAV1 interacts with PCBP4 (BioGRID) [PMID 33961781]; PCM1 (IntAct/BioGRID) [PMID 24255178]; PER2 (BioGRID) [PMID 33961781]; PIBF1 (IntAct/BioGRID) [PMID 24255178]; PKLR (IntAct) [PMID 22570112]; PKM (IntAct) [PMID 22570112]; PKP4 (IntAct/BioGRID) [PMID 24255178]; PLEKHA4 (BioGRID) [PMID 31091453]; PPP2R5B (BioGRID) [PMID 33961781]; PRKN (BioGRID) [PMID 35256949]; PRNP (BioGRID) [PMID 36543142]; PTPN14 (IntAct/BioGRID) [PMID 24255178]; PTPN7 (BioGRID) [PMID 27432908]; PUDP (BioGRID) [PMID 33961781]; PUM1 (IntAct/BioGRID) [PMID 24255178]; QARS1 (IntAct/BioGRID) [PMID 24255178]; RASSF1 (IntAct/BioGRID) [PMID 17379520, 20920251, 21489991, 24981860]; RASSF2 (BioGRID) [PMID 24981860]; RASSF3 (IntAct) [PMID 20920251]; RASSF4 (IntAct) [PMID 20920251]; RASSF5 (IntAct/BioGRID) [PMID 20920251, 24981860]; RASSF6 (BioGRID) [PMID 19797269]; RBM39 (BioGRID) [PMID 28302793]; RET (BioGRID) [PMID 24255178]; RNF31 (IntAct) [PMID 22570112].
SAV1 interacts with RPL36A (IntAct/BioGRID) [PMID 24255178]; SEC16A (IntAct/BioGRID) [PMID 24255178, 26496610]; SEMG1 (IntAct/BioGRID) [PMID 26186194, 28514442, 33961781]; SENP3 (BioGRID) [PMID 33961781]; SFN (IntAct/BioGRID) [PMID 15778465]; SKI (BioGRID) [PMID 25670202]; SLITRK6 (BioGRID) [PMID 33961781]; SNTB1 (IntAct/BioGRID) [PMID 24255178]; SNTB2 (IntAct/BioGRID) [PMID 24255178]; SOCS6 (IntAct/BioGRID) [PMID 26186194, 28514442, 33961781]; SPTAN1 (IntAct/BioGRID) [PMID 24255178]; SQSTM1 (IntAct) [PMID 20562859]; STK3 (BIND/IntAct/BioGRID/HPRD) [PMID 15688006, 16930133, 17379520, 20562859, 20920251, 21988832 and 11 more]; STK4 (IntAct/DIP/BioGRID/HPRD) [PMID 16930133, 17517604, 20562859, 20920251, 23386615, 23455922 and 10 more]; SULT1C4 (BioGRID) [PMID 33961781]; TAF1 (BIND) [PMID 12808131]; TAF1C (BioGRID) [PMID 33961781]; TCEA3 (IntAct) [PMID 22570112]; TFPT (BioGRID) [PMID 33961781]; TIAL1 (IntAct/BioGRID) [PMID 28514442, 33961781]; TNRC6A (IntAct/BioGRID) [PMID 24255178]; TNRC6B (IntAct/BioGRID) [PMID 24255178]; TSGA10IP (BioGRID) [PMID 33961781]; TUBB (BioGRID) [PMID 33961781]; TUBB6 (IntAct/BioGRID) [PMID 24255178].
SAV1 interacts with TUBGCP2 (IntAct/BioGRID) [PMID 24255178]; TULP2 (IntAct/BioGRID) [PMID 28514442, 33961781]; UNK (IntAct/BioGRID) [PMID 24255178]; USP9X (BioGRID) [PMID 28720576]; UTRN (IntAct/BioGRID) [PMID 24255178]; VPS37D (IntAct/BioGRID) [PMID 28514442, 33961781]; WTIP (BioGRID) [PMID 20303269]; WWC1 (BioGRID) [PMID 33961781]; YAP1 (BioGRID) [PMID 30266805]; YTHDF1 (BioGRID) [PMID 26186194]; YWHAE (IntAct/BioGRID) [PMID 24255178]; YWHAH (IntAct/BioGRID) [PMID 24255178]; YWHAZ (IntAct/BioGRID) [PMID 24255178]; ZIM2 (IntAct/BioGRID) [PMID 28514442, 33961781]; ZNF133 (IntAct/BioGRID) [PMID 28514442, 33961781]; ZNF420 (IntAct/BioGRID) [PMID 28514442, 33961781]; ZNF554 (BioGRID) [PMID 33961781]; ZNF695 (IntAct/BioGRID) [PMID 28514442, 33961781]; ZNF718 (BioGRID) [PMID 33961781]; ZNF74 (BioGRID) [PMID 33961781].
SAV1 is in a complex with NEK2 (CORUM) [PMID 21076410]; STK3 (CORUM) [PMID 16930133, 21076410]; STK4 (CORUM) [PMID 16930133].